microcin B17 transport
Escherichia coli K-12, Gene Ontology annotations

The directed movement of microcin B17, a bactericidal peptide (antibiotic) produced by some enteric bacteria, into, out of or within a cell, or between cells, by means of some agent such as a transporter or pore.

Identifier: GO:0042885
Parent terms: is a microcin transport
Aspect: biological process
Evidence codes: IMP mutant phenotype

Genes annotated directly (1):
- sbmA (peptide antibiotic/peptide nucleic acid transporter): acts upstream of or within, IMP PMID:3543211
